microRNA set: C15orf40
Species: Homo sapiens
Database: miEAA, miRTarBase mature

microRNAs (92):
- hsa-miR-3691-3p
- hsa-miR-6817-5p
- hsa-miR-130b-5p
- hsa-miR-764
- hsa-miR-4722-3p
- hsa-miR-7151-3p
- hsa-miR-4757-5p
- hsa-miR-302c-3p
- hsa-miR-664a-5p
- hsa-miR-568
- hsa-miR-6832-5p
- hsa-miR-221-3p
- hsa-miR-4727-5p
- hsa-miR-20b-5p
- hsa-miR-302a-3p
- hsa-miR-5011-5p
- hsa-miR-4633-5p
- hsa-miR-6881-3p
- hsa-miR-6506-5p
- hsa-miR-6878-3p
- hsa-miR-302e
- hsa-miR-6778-3p
- hsa-miR-4777-3p
- hsa-miR-3909
- hsa-miR-3116
- hsa-miR-4715-3p
- hsa-miR-6790-3p
- hsa-miR-4794
- hsa-miR-4680-5p
- hsa-miR-1224-3p
- hsa-miR-6852-3p
- hsa-miR-22-3p
- hsa-miR-4659a-3p
- hsa-miR-190a-3p
- hsa-miR-640
- hsa-miR-4477b
- hsa-miR-4438
- hsa-miR-17-5p
- hsa-miR-520c-3p
- hsa-miR-520a-3p
- hsa-miR-1277-5p
- hsa-miR-3663-5p
- hsa-miR-411-5p
- hsa-miR-6069
- hsa-miR-4659b-3p
- hsa-miR-150-5p
- hsa-miR-93-5p
- hsa-miR-520d-3p
- hsa-miR-373-3p
- hsa-miR-212-5p
- hsa-miR-455-5p
- hsa-miR-3163
- hsa-miR-6747-3p
- hsa-miR-520b-3p
- hsa-miR-3934-5p
- hsa-miR-186-3p
- hsa-miR-6744-3p
- hsa-miR-619-5p
- hsa-miR-3924
- hsa-miR-520h
- hsa-miR-378a-5p
- hsa-miR-4635
- hsa-miR-125a-3p
- hsa-miR-4769-3p
- hsa-miR-4275
- hsa-miR-6727-3p
- hsa-miR-4740-3p
- hsa-miR-6890-5p
- hsa-miR-5089-5p
- hsa-miR-6813-3p
- hsa-miR-1976
- hsa-miR-106a-5p
- hsa-miR-520e-3p
- hsa-miR-203b-3p
- hsa-miR-519d-3p
- hsa-miR-6872-3p
- hsa-miR-6504-3p
- hsa-miR-526b-3p
- hsa-miR-1227-3p
- hsa-miR-4252
- hsa-miR-2115-5p
- hsa-miR-7158-3p
- hsa-miR-302d-3p
- hsa-miR-7856-5p
- hsa-miR-106b-5p
- hsa-miR-661
- hsa-miR-520g-3p
- hsa-miR-372-3p
- hsa-miR-20a-5p
- hsa-miR-302b-3p
- hsa-miR-6083
- hsa-miR-6821-3p
